# gga-miR-1666

Organism: Gallus gallus
Source: miRDB v6.0
Method: targets predicted by MirTarget, scored from 50 to 100; a score above 80 is most likely real

Predicted targets, score 80 to 90 (6):
D2HGDH, LZIC, SH3RF2, TCERG1L, TRIM41, UQCRC1

Predicted targets, score 90 to 100 (2):
- CBFB (core-binding factor beta subunit)
- GPR132 (G protein-coupled receptor 132)

Transcript models since retired from RefSeq, score 80 or more (3):
XM_015296860, XM_015294060, XM_004936418
